# GTPase binding

Organism: Candida albicans SC5314
Source: Gene Ontology annotations
Aspect: molecular function
Evidence codes: IBA biological aspect of ancestor

Binding to a GTPase, any enzyme that catalyzes the hydrolysis of GTP.

Genes annotated directly (1):
- CAALFM_C104860WA (uncharacterized protein): enables, IBA

Further genes annotated to more specific terms (21):
BNI1, BNR1, CAALFM_C102240WA, CAALFM_C107690CA, CAALFM_C112350WA, CAALFM_C202720WA, CAALFM_C205800CA, CAALFM_C601380CA, CAALFM_C700340CA, CRM1, DCK1, DCK2, KAP120, MTR10, NMD5, RGA2, RNA1, SEC15, VAM6, VPS9, YRB1

Identifier: GO:0051020
Parent terms: is a enzyme binding
Child terms with annotated genes: small GTPase binding (21)
